Phenotype: bone morphogenesis
Species: Danio rerio
Database: ZFIN single-gene phenotypes, by affected structure or process
Description: The process in which bones are generated and organized.
Identifier: GO:0060349
Parent terms: is a animal organ morphogenesis; part of skeletal system morphogenesis; part of bone development
Child terms with annotated genes: endochondral bone morphogenesis (22); craniofacial suture morphogenesis (4)
Aspect: biological process

Genes whose perturbation gives this phenotype (2):
- gja1b (gap junction protein alpha 1b): (decreased process quality) gja1b<tl28d/+> ZDB-PUB-160430-1
- satb2 (SATB homeobox 2): (decreased process quality) satb2<svn1/svn1> ZDB-PUB-211022-41

Further genes annotated to more specific terms (26):
b3gat3 col11a2 ext2 fam20b fgf20a foxe1 gba1 gnptab gpc4 ihha psmb1 ptch1 ptch2 rnf2 slc35b2 sp7 specc1lb spp1 sufu trpm7 uxs1 wls wnt5b wnt9a xylt1
zic1
